Organism: Homo sapiens
Source: Enrichr library DisGeNET
Set type: genes associated with a disease
Resource: https://www.disgenet.org

Genes (10):
- BRAF (B-Raf proto-oncogene, serine/threonine kinase)
- CABP2 (calcium binding protein 2)
- GJB2 (gap junction protein beta 2)
- GPSM2 (G protein signaling modulator 2)
- MPV17 (mitochondrial inner membrane protein MPV17)
- MYO15A (myosin XVA)
- PTPN11 (protein tyrosine phosphatase non-receptor type 11)
- RAF1 (Raf-1 proto-oncogene, serine/threonine kinase)
- TMC1 (transmembrane channel like 1)
- TRIOBP (TRIO and F-actin binding protein)

Gene list: Severe sensorineural hearing impairment
